# SPI1 (Spi-1 proto-oncogene) (part 5 of 15)

Organism: Homo sapiens
Source: GTRD 20.06
Method: at least one ChIP-seq meta-cluster of the factor in the promoter, -1000 to +100 bp from the transcription start site

Bound genes, continued:
ENSG00000224273, ENSG00000224277, ENSG00000224291, ENSG00000224295, ENSG00000224302, ENSG00000224307, ENSG00000224311, ENSG00000224318, ENSG00000224321, ENSG00000224323, ENSG00000224331, ENSG00000224334, ENSG00000224344, ENSG00000224358, ENSG00000224366, ENSG00000224367, ENSG00000224372, ENSG00000224388, ENSG00000224400, ENSG00000224403, ENSG00000224407, ENSG00000224415, ENSG00000224416, ENSG00000224418, ENSG00000224426,
ENSG00000224427, ENSG00000224436, ENSG00000224441, ENSG00000224442, ENSG00000224447, ENSG00000224452, ENSG00000224458, ENSG00000224459, ENSG00000224465, ENSG00000224466, ENSG00000224467, ENSG00000224471, ENSG00000224479, ENSG00000224486, ENSG00000224490, ENSG00000224497, ENSG00000224505, ENSG00000224510, ENSG00000224521, ENSG00000224523, ENSG00000224535, ENSG00000224547, ENSG00000224553, ENSG00000224555, ENSG00000224563,
ENSG00000224565, ENSG00000224570, ENSG00000224579, ENSG00000224584, ENSG00000224594, ENSG00000224602, ENSG00000224604, ENSG00000224611, ENSG00000224614, ENSG00000224616, ENSG00000224632, ENSG00000224647, ENSG00000224666, ENSG00000224669, ENSG00000224680, ENSG00000224685, ENSG00000224689, ENSG00000224713, ENSG00000224727, ENSG00000224728, ENSG00000224730, ENSG00000224732, ENSG00000224751, ENSG00000224758, ENSG00000224761,
ENSG00000224764, ENSG00000224769, ENSG00000224771, ENSG00000224776, ENSG00000224778, ENSG00000224786, ENSG00000224795, ENSG00000224806, ENSG00000224816, ENSG00000224820, ENSG00000224822, ENSG00000224825, ENSG00000224826, ENSG00000224834, ENSG00000224850, ENSG00000224854, ENSG00000224856, ENSG00000224858, ENSG00000224860, ENSG00000224864, ENSG00000224869, ENSG00000224886, ENSG00000224887, ENSG00000224888, ENSG00000224897,
ENSG00000224908, ENSG00000224911, ENSG00000224916, ENSG00000224920, ENSG00000224927, ENSG00000224933, ENSG00000224944, ENSG00000224946, ENSG00000224948, ENSG00000224962, ENSG00000224963, ENSG00000224967, ENSG00000224968, ENSG00000224984, ENSG00000224987, ENSG00000224988, ENSG00000225014, ENSG00000225018, ENSG00000225026, ENSG00000225027, ENSG00000225028, ENSG00000225039, ENSG00000225046, ENSG00000225063, ENSG00000225067,
ENSG00000225078, ENSG00000225098, ENSG00000225099, ENSG00000225118, ENSG00000225122, ENSG00000225126, ENSG00000225136, ENSG00000225138, ENSG00000225142, ENSG00000225167, ENSG00000225169, ENSG00000225170, ENSG00000225173, ENSG00000225183, ENSG00000225185, ENSG00000225193, ENSG00000225194, ENSG00000225205, ENSG00000225212, ENSG00000225216, ENSG00000225221, ENSG00000225226, ENSG00000225236, ENSG00000225240, ENSG00000225253,
ENSG00000225263, ENSG00000225264, ENSG00000225275, ENSG00000225297, ENSG00000225302, ENSG00000225328, ENSG00000225329, ENSG00000225331, ENSG00000225333, ENSG00000225336, ENSG00000225347, ENSG00000225350, ENSG00000225356, ENSG00000225360, ENSG00000225365, ENSG00000225369, ENSG00000225370, ENSG00000225387, ENSG00000225400, ENSG00000225401, ENSG00000225402, ENSG00000225407, ENSG00000225416, ENSG00000225421, ENSG00000225422,
ENSG00000225427, ENSG00000225442, ENSG00000225446, ENSG00000225463, ENSG00000225475, ENSG00000225480, ENSG00000225496, ENSG00000225505, ENSG00000225506, ENSG00000225507, ENSG00000225510, ENSG00000225511, ENSG00000225513, ENSG00000225530, ENSG00000225549, ENSG00000225561, ENSG00000225579, ENSG00000225582, ENSG00000225585, ENSG00000225591, ENSG00000225603, ENSG00000225613, ENSG00000225625, ENSG00000225632, ENSG00000225642,
ENSG00000225650, ENSG00000225670, ENSG00000225671, ENSG00000225674, ENSG00000225675, ENSG00000225678, ENSG00000225681, ENSG00000225690, ENSG00000225693, ENSG00000225701, ENSG00000225710, ENSG00000225711, ENSG00000225712, ENSG00000225720, ENSG00000225727, ENSG00000225730, ENSG00000225739, ENSG00000225741, ENSG00000225742, ENSG00000225745, ENSG00000225746, ENSG00000225762, ENSG00000225770, ENSG00000225774, ENSG00000225777,
ENSG00000225779, ENSG00000225787, ENSG00000225803, ENSG00000225806, ENSG00000225807, ENSG00000225808, ENSG00000225813, ENSG00000225814, ENSG00000225816, ENSG00000225839, ENSG00000225850, ENSG00000225851, ENSG00000225857, ENSG00000225864, ENSG00000225871, ENSG00000225880, ENSG00000225885, ENSG00000225898, ENSG00000225905, ENSG00000225906, ENSG00000225914, ENSG00000225918, ENSG00000225920, ENSG00000225925, ENSG00000225928,
ENSG00000225935, ENSG00000225938, ENSG00000225940, ENSG00000225943, ENSG00000225964, ENSG00000225969, ENSG00000225975, ENSG00000225978, ENSG00000225979, ENSG00000225981, ENSG00000226004, ENSG00000226005, ENSG00000226013, ENSG00000226016, ENSG00000226022, ENSG00000226025, ENSG00000226032, ENSG00000226034, ENSG00000226038, ENSG00000226041, ENSG00000226045, ENSG00000226046, ENSG00000226048, ENSG00000226054, ENSG00000226056,
ENSG00000226061, ENSG00000226064, ENSG00000226067, ENSG00000226074, ENSG00000226081, ENSG00000226085, ENSG00000226098, ENSG00000226133, ENSG00000226142, ENSG00000226149, ENSG00000226186, ENSG00000226188, ENSG00000226191, ENSG00000226193, ENSG00000226200, ENSG00000226209, ENSG00000226211, ENSG00000226212, ENSG00000226226, ENSG00000226229, ENSG00000226230, ENSG00000226233, ENSG00000226239, ENSG00000226240, ENSG00000226242,
ENSG00000226243, ENSG00000226247, ENSG00000226263, ENSG00000226314, ENSG00000226329, ENSG00000226330, ENSG00000226352, ENSG00000226356, ENSG00000226363, ENSG00000226364, ENSG00000226386, ENSG00000226388, ENSG00000226389, ENSG00000226390, ENSG00000226394, ENSG00000226400, ENSG00000226405, ENSG00000226419, ENSG00000226420, ENSG00000226427, ENSG00000226435, ENSG00000226440, ENSG00000226441, ENSG00000226443, ENSG00000226445,
ENSG00000226455, ENSG00000226465, ENSG00000226468, ENSG00000226472, ENSG00000226500, ENSG00000226507, ENSG00000226515, ENSG00000226520, ENSG00000226539, ENSG00000226540, ENSG00000226549, ENSG00000226553, ENSG00000226554, ENSG00000226557, ENSG00000226570, ENSG00000226577, ENSG00000226580, ENSG00000226592, ENSG00000226595, ENSG00000226608, ENSG00000226641, ENSG00000226644, ENSG00000226652, ENSG00000226658, ENSG00000226659,
ENSG00000226664, ENSG00000226668, ENSG00000226683, ENSG00000226695, ENSG00000226702, ENSG00000226703, ENSG00000226723, ENSG00000226747, ENSG00000226756, ENSG00000226766, ENSG00000226773, ENSG00000226790, ENSG00000226803, ENSG00000226808, ENSG00000226818, ENSG00000226819, ENSG00000226822, ENSG00000226840, ENSG00000226853, ENSG00000226856, ENSG00000226859, ENSG00000226860, ENSG00000226864, ENSG00000226875, ENSG00000226900,
ENSG00000226905, ENSG00000226912, ENSG00000226928, ENSG00000226933, ENSG00000226938, ENSG00000226942, ENSG00000226944, ENSG00000226954, ENSG00000226961, ENSG00000226964, ENSG00000226968, ENSG00000226970, ENSG00000226972, ENSG00000226981, ENSG00000226986, ENSG00000226999, ENSG00000227008, ENSG00000227009, ENSG00000227014, ENSG00000227018, ENSG00000227028, ENSG00000227036, ENSG00000227038, ENSG00000227063, ENSG00000227068,
ENSG00000227072, ENSG00000227073, ENSG00000227078, ENSG00000227096, ENSG00000227097, ENSG00000227110, ENSG00000227118, ENSG00000227133, ENSG00000227135, ENSG00000227138, ENSG00000227141, ENSG00000227160, ENSG00000227163, ENSG00000227175, ENSG00000227179, ENSG00000227195, ENSG00000227198, ENSG00000227201, ENSG00000227205, ENSG00000227215, ENSG00000227227, ENSG00000227236, ENSG00000227241, ENSG00000227242, ENSG00000227243,
ENSG00000227245, ENSG00000227248, ENSG00000227255, ENSG00000227262, ENSG00000227271, ENSG00000227295, ENSG00000227304, ENSG00000227330, ENSG00000227352, ENSG00000227363, ENSG00000227370, ENSG00000227379, ENSG00000227398, ENSG00000227406, ENSG00000227413, ENSG00000227417, ENSG00000227432, ENSG00000227436, ENSG00000227438, ENSG00000227440, ENSG00000227453, ENSG00000227465, ENSG00000227468, ENSG00000227482, ENSG00000227486,
ENSG00000227491, ENSG00000227492, ENSG00000227495, ENSG00000227499, ENSG00000227508, ENSG00000227540, ENSG00000227541, ENSG00000227543, ENSG00000227556, ENSG00000227573, ENSG00000227589, ENSG00000227590, ENSG00000227593, ENSG00000227604, ENSG00000227607, ENSG00000227610, ENSG00000227616, ENSG00000227621, ENSG00000227623, ENSG00000227624, ENSG00000227632, ENSG00000227653, ENSG00000227660, ENSG00000227663, ENSG00000227666,
ENSG00000227671, ENSG00000227679, ENSG00000227682, ENSG00000227685, ENSG00000227702, ENSG00000227706, ENSG00000227709, ENSG00000227710, ENSG00000227711, ENSG00000227718, ENSG00000227722, ENSG00000227725, ENSG00000227737, ENSG00000227742, ENSG00000227745, ENSG00000227753, ENSG00000227755, ENSG00000227758, ENSG00000227766, ENSG00000227775, ENSG00000227776, ENSG00000227779, ENSG00000227790, ENSG00000227799, ENSG00000227803,
ENSG00000227813, ENSG00000227834, ENSG00000227835, ENSG00000227836, ENSG00000227838, ENSG00000227842, ENSG00000227857, ENSG00000227864, ENSG00000227905, ENSG00000227907, ENSG00000227910, ENSG00000227925, ENSG00000227934, ENSG00000227938, ENSG00000227945, ENSG00000227946, ENSG00000227952, ENSG00000227953, ENSG00000227959, ENSG00000227962, ENSG00000227969, ENSG00000227971, ENSG00000227973, ENSG00000228007, ENSG00000228015,
ENSG00000228019, ENSG00000228027, ENSG00000228037, ENSG00000228043, ENSG00000228044, ENSG00000228054, ENSG00000228055, ENSG00000228056, ENSG00000228065, ENSG00000228078, ENSG00000228081, ENSG00000228082, ENSG00000228085, ENSG00000228095, ENSG00000228108, ENSG00000228118, ENSG00000228124, ENSG00000228134, ENSG00000228141, ENSG00000228143, ENSG00000228144, ENSG00000228146, ENSG00000228154, ENSG00000228159, ENSG00000228167,
ENSG00000228173, ENSG00000228174, ENSG00000228175, ENSG00000228191, ENSG00000228201, ENSG00000228211, ENSG00000228225, ENSG00000228231, ENSG00000228232, ENSG00000228234, ENSG00000228236, ENSG00000228242, ENSG00000228252, ENSG00000228261, ENSG00000228262, ENSG00000228265, ENSG00000228274, ENSG00000228275, ENSG00000228283, ENSG00000228286, ENSG00000228288, ENSG00000228289, ENSG00000228291, ENSG00000228292, ENSG00000228293,
ENSG00000228295, ENSG00000228318, ENSG00000228322, ENSG00000228323, ENSG00000228327, ENSG00000228340, ENSG00000228347, ENSG00000228348, ENSG00000228350, ENSG00000228358, ENSG00000228360, ENSG00000228393, ENSG00000228404, ENSG00000228415, ENSG00000228430, ENSG00000228432, ENSG00000228438, ENSG00000228453, ENSG00000228459, ENSG00000228473, ENSG00000228480, ENSG00000228481, ENSG00000228482, ENSG00000228485, ENSG00000228506,
ENSG00000228512, ENSG00000228522, ENSG00000228525, ENSG00000228530, ENSG00000228536, ENSG00000228547, ENSG00000228572, ENSG00000228589, ENSG00000228601, ENSG00000228615, ENSG00000228616, ENSG00000228620, ENSG00000228624, ENSG00000228626, ENSG00000228638, ENSG00000228639, ENSG00000228643, ENSG00000228657, ENSG00000228665, ENSG00000228667, ENSG00000228683, ENSG00000228687, ENSG00000228695, ENSG00000228700, ENSG00000228702,
ENSG00000228703, ENSG00000228704, ENSG00000228709, ENSG00000228711, ENSG00000228737, ENSG00000228750, ENSG00000228751, ENSG00000228757, ENSG00000228776, ENSG00000228782, ENSG00000228790, ENSG00000228791, ENSG00000228798, ENSG00000228801, ENSG00000228804, ENSG00000228806, ENSG00000228810, ENSG00000228816, ENSG00000228817, ENSG00000228823, ENSG00000228825, ENSG00000228833, ENSG00000228835, ENSG00000228839, ENSG00000228847,
ENSG00000228848, ENSG00000228855, ENSG00000228872, ENSG00000228903, ENSG00000228909, ENSG00000228917, ENSG00000228918, ENSG00000228928, ENSG00000228933, ENSG00000228935, ENSG00000228938, ENSG00000228948, ENSG00000228952, ENSG00000228956, ENSG00000228957, ENSG00000228958, ENSG00000228959, ENSG00000228962, ENSG00000228966, ENSG00000228974, ENSG00000228976, ENSG00000228999, ENSG00000229010, ENSG00000229017, ENSG00000229023,
ENSG00000229036, ENSG00000229046, ENSG00000229048, ENSG00000229052, ENSG00000229064, ENSG00000229068, ENSG00000229072, ENSG00000229083, ENSG00000229086, ENSG00000229092, ENSG00000229097, ENSG00000229107, ENSG00000229112, ENSG00000229115, ENSG00000229127, ENSG00000229140, ENSG00000229155, ENSG00000229162, ENSG00000229167, ENSG00000229172, ENSG00000229190, ENSG00000229211, ENSG00000229217, ENSG00000229221, ENSG00000229226,
ENSG00000229228, ENSG00000229237, ENSG00000229241, ENSG00000229249, ENSG00000229254, ENSG00000229273, ENSG00000229276, ENSG00000229281, ENSG00000229282, ENSG00000229289, ENSG00000229291, ENSG00000229299, ENSG00000229303, ENSG00000229331, ENSG00000229334, ENSG00000229349, ENSG00000229358, ENSG00000229360, ENSG00000229365, ENSG00000229385, ENSG00000229386, ENSG00000229388, ENSG00000229389, ENSG00000229390, ENSG00000229399,
ENSG00000229400, ENSG00000229401, ENSG00000229407, ENSG00000229409, ENSG00000229421, ENSG00000229431, ENSG00000229435, ENSG00000229436, ENSG00000229440, ENSG00000229447, ENSG00000229455, ENSG00000229457, ENSG00000229462, ENSG00000229466, ENSG00000229468, ENSG00000229473, ENSG00000229486, ENSG00000229497, ENSG00000229498, ENSG00000229505, ENSG00000229508, ENSG00000229511, ENSG00000229530, ENSG00000229534, ENSG00000229539,
ENSG00000229559, ENSG00000229560, ENSG00000229582, ENSG00000229585, ENSG00000229593, ENSG00000229595, ENSG00000229598, ENSG00000229599, ENSG00000229608, ENSG00000229609, ENSG00000229625, ENSG00000229642, ENSG00000229647, ENSG00000229652, ENSG00000229658, ENSG00000229666, ENSG00000229672, ENSG00000229694, ENSG00000229700, ENSG00000229703, ENSG00000229704, ENSG00000229707, ENSG00000229715, ENSG00000229723, ENSG00000229742,
ENSG00000229744, ENSG00000229751, ENSG00000229754, ENSG00000229758, ENSG00000229759, ENSG00000229766, ENSG00000229782, ENSG00000229786, ENSG00000229792, ENSG00000229814, ENSG00000229816, ENSG00000229820, ENSG00000229831, ENSG00000229834, ENSG00000229836, ENSG00000229840, ENSG00000229853, ENSG00000229858, ENSG00000229862, ENSG00000229875, ENSG00000229878, ENSG00000229917, ENSG00000229918, ENSG00000229919, ENSG00000229921,
ENSG00000229922, ENSG00000229926, ENSG00000229927, ENSG00000229928, ENSG00000229931, ENSG00000229932, ENSG00000229938, ENSG00000229946, ENSG00000229947, ENSG00000229948, ENSG00000229949, ENSG00000229970, ENSG00000229982, ENSG00000229988, ENSG00000229989, ENSG00000229999, ENSG00000230003, ENSG00000230021, ENSG00000230022, ENSG00000230026, ENSG00000230035, ENSG00000230039, ENSG00000230046, ENSG00000230051, ENSG00000230053,
ENSG00000230061, ENSG00000230067, ENSG00000230068, ENSG00000230084, ENSG00000230091, ENSG00000230092, ENSG00000230097, ENSG00000230098, ENSG00000230101, ENSG00000230104, ENSG00000230105, ENSG00000230118, ENSG00000230124, ENSG00000230138, ENSG00000230140, ENSG00000230142, ENSG00000230147, ENSG00000230155, ENSG00000230160, ENSG00000230161, ENSG00000230165, ENSG00000230170, ENSG00000230182, ENSG00000230184, ENSG00000230185,
ENSG00000230201, ENSG00000230212, ENSG00000230216, ENSG00000230237, ENSG00000230240, ENSG00000230243, ENSG00000230244, ENSG00000230258, ENSG00000230276, ENSG00000230284, ENSG00000230287, ENSG00000230289, ENSG00000230290, ENSG00000230309, ENSG00000230310, ENSG00000230313, ENSG00000230322, ENSG00000230323, ENSG00000230328, ENSG00000230337, ENSG00000230338, ENSG00000230339, ENSG00000230365, ENSG00000230372, ENSG00000230385,
ENSG00000230400, ENSG00000230409, ENSG00000230418, ENSG00000230425, ENSG00000230427, ENSG00000230428, ENSG00000230433, ENSG00000230434, ENSG00000230438, ENSG00000230444, ENSG00000230457, ENSG00000230474, ENSG00000230477, ENSG00000230478, ENSG00000230482, ENSG00000230485, ENSG00000230500, ENSG00000230501, ENSG00000230515, ENSG00000230521, ENSG00000230525, ENSG00000230526, ENSG00000230530, ENSG00000230533, ENSG00000230535,
ENSG00000230546, ENSG00000230555, ENSG00000230558, ENSG00000230562, ENSG00000230564, ENSG00000230565, ENSG00000230570, ENSG00000230585, ENSG00000230593, ENSG00000230595, ENSG00000230607, ENSG00000230611, ENSG00000230612, ENSG00000230617, ENSG00000230618, ENSG00000230626, ENSG00000230630, ENSG00000230634, ENSG00000230637, ENSG00000230641, ENSG00000230647, ENSG00000230658, ENSG00000230671, ENSG00000230690, ENSG00000230695,
ENSG00000230710, ENSG00000230718, ENSG00000230729, ENSG00000230731, ENSG00000230739, ENSG00000230781, ENSG00000230789, ENSG00000230807, ENSG00000230813, ENSG00000230820, ENSG00000230821, ENSG00000230823, ENSG00000230828, ENSG00000230832, ENSG00000230834, ENSG00000230845, ENSG00000230849, ENSG00000230866, ENSG00000230886, ENSG00000230910, ENSG00000230911, ENSG00000230946, ENSG00000230952, ENSG00000230953, ENSG00000230955,
ENSG00000230956, ENSG00000230980, ENSG00000230990, ENSG00000230992, ENSG00000230993, ENSG00000231005, ENSG00000231017, ENSG00000231027, ENSG00000231031, ENSG00000231032, ENSG00000231034, ENSG00000231060, ENSG00000231079, ENSG00000231086, ENSG00000231100, ENSG00000231102, ENSG00000231103, ENSG00000231113, ENSG00000231123, ENSG00000231124, ENSG00000231139, ENSG00000231147, ENSG00000231150, ENSG00000231154, ENSG00000231160,
ENSG00000231162, ENSG00000231169, ENSG00000231170, ENSG00000231184, ENSG00000231188, ENSG00000231196, ENSG00000231207, ENSG00000231210, ENSG00000231228, ENSG00000231231, ENSG00000231232, ENSG00000231236, ENSG00000231251, ENSG00000231261, ENSG00000231265, ENSG00000231292, ENSG00000231294, ENSG00000231296, ENSG00000231302, ENSG00000231304, ENSG00000231310, ENSG00000231328, ENSG00000231335, ENSG00000231344, ENSG00000231345,
ENSG00000231356, ENSG00000231386, ENSG00000231392, ENSG00000231395, ENSG00000231397, ENSG00000231398, ENSG00000231409, ENSG00000231417, ENSG00000231424, ENSG00000231441, ENSG00000231445, ENSG00000231467, ENSG00000231470, ENSG00000231471, ENSG00000231503, ENSG00000231510, ENSG00000231513, ENSG00000231529, ENSG00000231531, ENSG00000231534, ENSG00000231541, ENSG00000231544, ENSG00000231546, ENSG00000231547, ENSG00000231550,
ENSG00000231561, ENSG00000231564, ENSG00000231566, ENSG00000231567, ENSG00000231569, ENSG00000231579, ENSG00000231584, ENSG00000231585, ENSG00000231588, ENSG00000231599, ENSG00000231612, ENSG00000231622, ENSG00000231625, ENSG00000231650, ENSG00000231654, ENSG00000231655, ENSG00000231684, ENSG00000231703, ENSG00000231711, ENSG00000231715, ENSG00000231723, ENSG00000231726, ENSG00000231728, ENSG00000231741, ENSG00000231743,
ENSG00000231744, ENSG00000231747, ENSG00000231755, ENSG00000231758, ENSG00000231762, ENSG00000231764, ENSG00000231770, ENSG00000231793, ENSG00000231799, ENSG00000231801, ENSG00000231802, ENSG00000231808, ENSG00000231822, ENSG00000231827, ENSG00000231837, ENSG00000231840, ENSG00000231855, ENSG00000231856, ENSG00000231878, ENSG00000231881, ENSG00000231884, ENSG00000231894, ENSG00000231905, ENSG00000231906, ENSG00000231909,
ENSG00000231916, ENSG00000231926, ENSG00000231933, ENSG00000231952, ENSG00000231961, ENSG00000231967, ENSG00000231976, ENSG00000231991, ENSG00000231996, ENSG00000232022, ENSG00000232044, ENSG00000232046, ENSG00000232057, ENSG00000232059, ENSG00000232060, ENSG00000232063, ENSG00000232065, ENSG00000232068, ENSG00000232073, ENSG00000232080, ENSG00000232090, ENSG00000232091, ENSG00000232096, ENSG00000232098, ENSG00000232104,
ENSG00000232115, ENSG00000232117, ENSG00000232118, ENSG00000232135, ENSG00000232162, ENSG00000232167, ENSG00000232173, ENSG00000232174, ENSG00000232185, ENSG00000232200, ENSG00000232202, ENSG00000232203, ENSG00000232204, ENSG00000232208, ENSG00000232220, ENSG00000232228, ENSG00000232229, ENSG00000232230, ENSG00000232281, ENSG00000232298, ENSG00000232320, ENSG00000232342, ENSG00000232350, ENSG00000232352, ENSG00000232354,
ENSG00000232362, ENSG00000232370, ENSG00000232389, ENSG00000232406, ENSG00000232409, ENSG00000232412, ENSG00000232422, ENSG00000232445, ENSG00000232455, ENSG00000232457, ENSG00000232460, ENSG00000232480, ENSG00000232482, ENSG00000232486, ENSG00000232504, ENSG00000232505, ENSG00000232518, ENSG00000232528, ENSG00000232532, ENSG00000232542, ENSG00000232546, ENSG00000232554, ENSG00000232555, ENSG00000232559, ENSG00000232568,
ENSG00000232595, ENSG00000232599, ENSG00000232600, ENSG00000232603, ENSG00000232605, ENSG00000232610, ENSG00000232617, ENSG00000232618, ENSG00000232622, ENSG00000232624, ENSG00000232633, ENSG00000232644, ENSG00000232665, ENSG00000232668, ENSG00000232675, ENSG00000232690, ENSG00000232696, ENSG00000232698, ENSG00000232699, ENSG00000232702, ENSG00000232706, ENSG00000232709, ENSG00000232713, ENSG00000232718, ENSG00000232722,
ENSG00000232725, ENSG00000232727, ENSG00000232734, ENSG00000232743, ENSG00000232750, ENSG00000232756, ENSG00000232765, ENSG00000232768, ENSG00000232783, ENSG00000232786, ENSG00000232788, ENSG00000232791, ENSG00000232793, ENSG00000232807, ENSG00000232809, ENSG00000232815, ENSG00000232823, ENSG00000232824, ENSG00000232830, ENSG00000232835, ENSG00000232849, ENSG00000232855, ENSG00000232857, ENSG00000232874, ENSG00000232882,
ENSG00000232896, ENSG00000232897, ENSG00000232903, ENSG00000232909, ENSG00000232912, ENSG00000232915, ENSG00000232916, ENSG00000232920, ENSG00000232925, ENSG00000232928, ENSG00000232931, ENSG00000232963, ENSG00000232979, ENSG00000232983, ENSG00000232994, ENSG00000232999, ENSG00000233008, ENSG00000233013, ENSG00000233018, ENSG00000233025, ENSG00000233038, ENSG00000233040, ENSG00000233044, ENSG00000233045, ENSG00000233047,
ENSG00000233055, ENSG00000233058, ENSG00000233070, ENSG00000233081, ENSG00000233098, ENSG00000233099, ENSG00000233105, ENSG00000233108, ENSG00000233117, ENSG00000233124, ENSG00000233129, ENSG00000233170, ENSG00000233189, ENSG00000233200, ENSG00000233203, ENSG00000233211, ENSG00000233213, ENSG00000233225, ENSG00000233236, ENSG00000233246, ENSG00000233255, ENSG00000233259, ENSG00000233264, ENSG00000233268, ENSG00000233270,
ENSG00000233292, ENSG00000233297, ENSG00000233304, ENSG00000233307, ENSG00000233313, ENSG00000233327, ENSG00000233328, ENSG00000233333, ENSG00000233347, ENSG00000233352, ENSG00000233357, ENSG00000233367, ENSG00000233377, ENSG00000233396, ENSG00000233402, ENSG00000233405, ENSG00000233410, ENSG00000233430, ENSG00000233447, ENSG00000233455, ENSG00000233456, ENSG00000233460, ENSG00000233473, ENSG00000233482, ENSG00000233483,
ENSG00000233487, ENSG00000233491, ENSG00000233492, ENSG00000233509, ENSG00000233511, ENSG00000233516, ENSG00000233528, ENSG00000233529, ENSG00000233537, ENSG00000233543, ENSG00000233545, ENSG00000233547, ENSG00000233565, ENSG00000233575, ENSG00000233576, ENSG00000233578, ENSG00000233581, ENSG00000233583, ENSG00000233588, ENSG00000233609, ENSG00000233613, ENSG00000233626, ENSG00000233639, ENSG00000233643, ENSG00000233644,
ENSG00000233661, ENSG00000233664, ENSG00000233665, ENSG00000233672, ENSG00000233673, ENSG00000233677, ENSG00000233683, ENSG00000233691, ENSG00000233695, ENSG00000233703, ENSG00000233708, ENSG00000233711, ENSG00000233712, ENSG00000233713, ENSG00000233716, ENSG00000233720, ENSG00000233723, ENSG00000233727, ENSG00000233730, ENSG00000233733, ENSG00000233737, ENSG00000233747, ENSG00000233766, ENSG00000233792, ENSG00000233797,
ENSG00000233805, ENSG00000233806, ENSG00000233818, ENSG00000233821, ENSG00000233825, ENSG00000233830, ENSG00000233833, ENSG00000233836, ENSG00000233840, ENSG00000233847, ENSG00000233848, ENSG00000233850, ENSG00000233851, ENSG00000233854, ENSG00000233858, ENSG00000233859, ENSG00000233860, ENSG00000233871, ENSG00000233877, ENSG00000233885, ENSG00000233891, ENSG00000233902, ENSG00000233908, ENSG00000233928, ENSG00000233929,
ENSG00000233933, ENSG00000233934, ENSG00000233937, ENSG00000233943, ENSG00000233951, ENSG00000233952, ENSG00000233963, ENSG00000233975, ENSG00000233979, ENSG00000233980, ENSG00000233990, ENSG00000233998, ENSG00000233999, ENSG00000234001, ENSG00000234004, ENSG00000234008, ENSG00000234016, ENSG00000234020, ENSG00000234041, ENSG00000234044, ENSG00000234060, ENSG00000234061, ENSG00000234062, ENSG00000234076, ENSG00000234087,
ENSG00000234099, ENSG00000234102, ENSG00000234104, ENSG00000234107, ENSG00000234117, ENSG00000234119, ENSG00000234121, ENSG00000234142, ENSG00000234159, ENSG00000234168, ENSG00000234174, ENSG00000234177, ENSG00000234193, ENSG00000234206, ENSG00000234219, ENSG00000234228, ENSG00000234232, ENSG00000234233, ENSG00000234261, ENSG00000234262, ENSG00000234267, ENSG00000234268, ENSG00000234274, ENSG00000234279, ENSG00000234281,
ENSG00000234282, ENSG00000234283, ENSG00000234311, ENSG00000234323, ENSG00000234332, ENSG00000234336, ENSG00000234338, ENSG00000234349, ENSG00000234350, ENSG00000234352, ENSG00000234373, ENSG00000234382, ENSG00000234388, ENSG00000234402, ENSG00000234406, ENSG00000234421, ENSG00000234425, ENSG00000234426, ENSG00000234446, ENSG00000234457, ENSG00000234476, ENSG00000234477, ENSG00000234489, ENSG00000234494, ENSG00000234496,
ENSG00000234509, ENSG00000234513, ENSG00000234515, ENSG00000234521, ENSG00000234534, ENSG00000234535, ENSG00000234538, ENSG00000234551, ENSG00000234558, ENSG00000234562, ENSG00000234565, ENSG00000234567, ENSG00000234568, ENSG00000234569, ENSG00000234588, ENSG00000234590, ENSG00000234607, ENSG00000234614, ENSG00000234618, ENSG00000234620, ENSG00000234626, ENSG00000234636, ENSG00000234644, ENSG00000234647, ENSG00000234648,
ENSG00000234663, ENSG00000234678, ENSG00000234680, ENSG00000234683, ENSG00000234688, ENSG00000234689, ENSG00000234690, ENSG00000234699, ENSG00000234703, ENSG00000234709, ENSG00000234717, ENSG00000234724, ENSG00000234758, ENSG00000234761, ENSG00000234770, ENSG00000234771, ENSG00000234782, ENSG00000234784, ENSG00000234789, ENSG00000234813, ENSG00000234814, ENSG00000234816, ENSG00000234819, ENSG00000234821, ENSG00000234832,
ENSG00000234838, ENSG00000234862, ENSG00000234877, ENSG00000234881, ENSG00000234895, ENSG00000234896, ENSG00000234898, ENSG00000234922, ENSG00000234925, ENSG00000234927, ENSG00000234928, ENSG00000234937, ENSG00000234961, ENSG00000234962, ENSG00000234964, ENSG00000234999, ENSG00000235009, ENSG00000235010, ENSG00000235013, ENSG00000235020, ENSG00000235021, ENSG00000235032, ENSG00000235035, ENSG00000235036, ENSG00000235040,
ENSG00000235042, ENSG00000235044, ENSG00000235050, ENSG00000235051, ENSG00000235052, ENSG00000235058, ENSG00000235060, ENSG00000235064, ENSG00000235072, ENSG00000235079, ENSG00000235081, ENSG00000235082, ENSG00000235084, ENSG00000235088, ENSG00000235090, ENSG00000235095, ENSG00000235101, ENSG00000235108, ENSG00000235115, ENSG00000235147, ENSG00000235151, ENSG00000235159, ENSG00000235166, ENSG00000235181, ENSG00000235182,
ENSG00000235186, ENSG00000235189, ENSG00000235190, ENSG00000235196, ENSG00000235200, ENSG00000235205, ENSG00000235214, ENSG00000235232, ENSG00000235237, ENSG00000235238, ENSG00000235239, ENSG00000235243, ENSG00000235267, ENSG00000235280, ENSG00000235282, ENSG00000235286, ENSG00000235289, ENSG00000235297, ENSG00000235298, ENSG00000235308, ENSG00000235316, ENSG00000235319, ENSG00000235332, ENSG00000235333, ENSG00000235339,
ENSG00000235351, ENSG00000235354, ENSG00000235361, ENSG00000235366, ENSG00000235369, ENSG00000235371, ENSG00000235382, ENSG00000235408, ENSG00000235410, ENSG00000235411, ENSG00000235420, ENSG00000235422, ENSG00000235438, ENSG00000235449, ENSG00000235454, ENSG00000235494, ENSG00000235495, ENSG00000235497, ENSG00000235501, ENSG00000235512, ENSG00000235513, ENSG00000235518, ENSG00000235522, ENSG00000235525, ENSG00000235532
